Set: axis specification (GO:0009798)
Species: Drosophila melanogaster
Database: FlyEnrichr library GO Biological Process GeneRIF
Set type: genes linked to the term through PubMed papers that mention both

Genes (9):
- zen (zerknullt)
- CycJ (Cyclin J)
- vnd (ventral nervous system defective)
- Ubx (Ultrabithorax)
- nmo (nemo)
- pk (prickle)
- dsx (doublesex)
- hh (hedgehog)
- org-1 (optomotor-blind-related-gene-1)
